Therapeutic Target Database, clinical trial target

Drugs by highest clinical status
Phase 1: Keratinocyte growth factor (modulator)

Function: Required for normal branching morphogenesis. Growth factor active on keratinocytes. Possible major paracrine effector of normal epithelial cell proliferation. Plays an important role in the regulation of embryonic development, cell proliferation and cell differentiation.
Class: Growth factor
Synonyms: KGF; Heparin-binding growth factor 7; HBGF-7; Fibroblast growth factor 7; FGF-7
Gene: FGF7
Target: Keratinocyte growth factor (FGF7)
